Organism: Rattus norvegicus
Source: Alliance of Genome Resources disease annotations
Evidence codes: IEA electronic annotation

Associated genes (1):
- Tgfb2 (transforming growth factor, beta 2): implicated via orthology, IEA based on TGFB2 (Hsa)

Disease: Camurati-Engelmann disease 2
An osteosclerosis characterized by progressive diaphyseal dysplasia, associated with a waddling gait, muscle weakness, and severe leg pain that has material basis in heterozygous mutation in the TGFB2 gene on chromosome 1q41.
Identifier: DOID:0061230
Synonyms: CAEND2; Camurati-Engelmann disease, type 2; Camurati-Engelmann disease, type II; progressive diaphyseal dysplasia with striations of the bones
Parent terms: is a autosomal dominant disease; is a Camurati-Engelmann disease
